# regulation of skeletal muscle contraction by regulation of release of sequestered calcium ion

Organism: Bos taurus
Source: Gene Ontology annotations
Aspect: biological process
Evidence codes: IEA electronic annotation

Any process that modulates the frequency, rate or extent of skeletal muscle contraction via the regulation of the release of sequestered calcium ion by sarcoplasmic reticulum into cytosol. The sarcoplasmic reticulum is the endoplasmic reticulum of striated muscle, specialised for the sequestration of calcium ions that are released upon receipt of a signal relayed by the T tubules from the neuromuscular junction.

Genes annotated directly (1):
- LOC783879 (glutathione S-transferase mu 1): involved in, IEA

Identifier: GO:0014809
Parent terms: is a regulation of release of sequestered calcium ion into cytosol by sarcoplasmic reticulum; is a regulation of skeletal muscle contraction by calcium ion signaling
